Organism: Homo sapiens
Source: Harmonizome dataset DISEASES Text-mining Gene-Disease Association Evidence Scores
Set type: disease
Association: gene-disease associations from automated text-mining of biomedical literature
Measurement: association by text-mining

Genes (1651):
TP53, ERBB2, EGFR, KLK3, ESR1, AKT1, HRAS, CCND1, PGR, BRCA1, KRAS, CD34, CDH1, NRAS, CASP3, CDKN2A, BAX, IL2, MTOR, AFP, PTEN, CD4, SMUG1, BIRC5, AR,
BRCA2, VEGFA, PCNA, MMP2, CD44, PTGS2, MMP9, STAT3, CDKN1A, ABCB1, TNFSF10, BCL2L1, MDM2, SRC, TGFB1, IGF1, CASP8, ANXA5, ENO2, MLH1, JUN, NCAM1, CSF2, CDK4, ALB,
ALPG, ALPP, ALPL, PARP1, TNF, FN1, IFNA1, TYMS, HDAC9, GSTA1, RET, GSTA2, GSTA4, GSTA3, SST, ALK, MUC1, CDK2, TERT, BCL2, ATM, PLAU, IL6, RB1, CASP9,
BCR, FLT3, MET, ACP3, TG, MSH2, HIF1A, NOTCH1, GSTP1, CALCA, CD19, ZNF135, POMC, JAK2, CD5, WT1, IGF1R, CYP1A1, DNMT3B, PROM1, KRT7, TOP1, GSTM1, HLA-A, HSP90AA1,
PIK3CA, KRT20, FGF2, MYC, XIAP, ABCG2, PDPN, CHGA, CCNB1, CD79A, FASLG, H3-3B, H3-3A, HLA-B, MYCN, TYR, SYP, H3-7, DNTT, BCL6, ZHX2, GNRH1, FOS, ERBB3, CD33,
CDKN1B, INS, FLT1, ESR2, HBA1, VEGFC, CD38, HBA2, ABL1, H2AX, MLANA, GSTT4, PRL, GSTT1, ERCC1, PTH, CXCL12, RASSF1, NPM1, FUT4, IGF2, XRCC1, NF1, CD68, CD7,
KRT5, PDGFRA, CD86, IGFBP3, GRP, TYMP, HLA-C, IDH1, B2M, GAST, CTNNB1, EWSR1, SMAD4, ASRGL1, CDH2, APOLD1, BCL2L11, HSPA4, CHEK1, EZH2, CDK1, RARA, DNMT1, FHIT, DPYD,
RAD51, IGHV3-30, PMEL, MIR21, KRT19, CA9, KDR, MMP7, B3GAT1, MKI67, IL1B, ICAM1, F8, CTSD, F2, SOD2, RUNX1, NANOG, FOLH1, MSH6, MMP8, FOXP3, CD24, CD40, CAT,
CSF3, MUC2, ODC1, IFNA2, RAC1, CDK6, SOX2, TIMP2, PTHLH, RAC3, GLI1, SLC2A1, CDX2, TIMP1, LGALS3, KRT8, PLG, COL18A1, HDAC1, PTCH1, ERCC2, CD6, IL3, MIB1, EPCAM,
MMP1, PLK1, NF2, SHH, MGMT, SCN10A, BECN1, RPS6KB1, PRKDC, ABCC3, PPARG, BMI1, CXCL8, TF, SPP1, CRP, CTLA4, MAGEA3, MEN1, NFKBIA, ERBB4, FGF1, CD80, LYZ, DIABLO,
PTPN11, SKP2, BIRC3, STAT1, ITGA2, GZMB, EIF4EBP1, CTSB, ITGAM, CD22, TGFBR2, MAPK8, NKX2-1, CXCR4, CAV1, FGFR1, AHR, GPX1, EIF2AK3, KIT, FGFR2, HNF4A, MMP14, IDH2, THY1,
GFAP, MAPK3, TFRC, TSPO, NES, CCND2, HPSE, MUC5B, ZEB1, IL2RA, CYP1B1, KLRK1, KRT14, CDC42, VDR, TMPRSS2, MTHFR, ACTG1, ACTB, PPIG, RUNX3, SMAD2, GAPDH, PMS2, F3,
SHBG, TNC, BSG, ABCC1, IL4, PRF1, GPX4, FASN, XRCC3, ETV6, PDGFRB, CREB1, PRKN, CDC25C, PAX2, HPGDS, MSLN, DHFR, CYP2E1, EIF4E, FTH1, EGR1, FTL, GPX5, BIRC2,
GLB1, DNMT3A, VHL, AURKB, MYB, DNAH8, CCND3, STK11, GADD45A, TYRO3, PXN, TNS1, THBS1, KLF4, APC, CSN1S1, MC1R, LCK, TXN, MPO, PAX5, ETS1, NR3C1, LOX, PDGFB,
FADD, RARS1, LEP, EPO, NQO1, HGF, CD83, SIRT1, SEBOX, LGALS1, IL1A, TNFRSF10B, PKM, APAF1, SMO, CALB2, S100A4, DAPK1, FER, NGF, AREG, CYP2D6, PDLIM7, KRT18, CYP2D7,
DECR1, HMGA2, PTPA, CHEK2, EPHA2, RNASEH2A, CCR7, SDC1, OGG1, RELA, MUC6, EML4, IL10, REN, REL, CD40LG, CDC25A, AIFM1, AMACR, GRB2, CYP1A2, FGFR3, PTGER4, DDIT3, CASP7,
RARB, TOP2A, FOXM1, GGT1, CD9, IVL, SMAD3, EVPL, ID1, HOXA9, SDHB, KITLG, JAK1, MIR17, B4GALT5, AKT2, DCK, GPC3, MITF, TWIST1, TCF3, EZR, XRCC6, PTPRC, PAX8,
SP1, GP5, DICER1, SLC5A5, ATP4A, CR1, UGT1A1, ATP12A, AGO2, AXIN1, TIMP3, HOXD9, MCM7, TRH, CALM1, CTSS, AURKA, CDKN2B, THPO, TAP1, SERPINB3, EIF3A, FSCN1, CD82, ANXA2,
XPC, SFRP1, CD27, MECOM, MNX1, CALM3, CALM2, GJA1, MMP11, CRYZ, LYN, TBX1, WNT5A, IGFBP2, TIA1, MMP3, YBX1, PIP, PTPRD, GOT2, ETV4, MIR145, SYK, MIR221, SFN,
FBXW7, MUC4, TFF1, PML, SSTR2, RRM1, IGH, CYP2B6, TNFRSF1A, MYH11, IDO1, ASXL1, NMU, GUSB, ILK, CLDN7, CSF1R, GHRH, PTPN12, FLI1, KLK2, TSC2, MCAM, SMARCB1, HTR3A,
PDCD4, PAX3, MYCL, SDHD, INSR, KEAP1, ATG5, CDA, PSCA, CARD17P, MAPK14, CYP3A4, TLR4, TGFB2, MAGEA1, NGFR, DKK1, CALR, CCL2, NTS, GSK3B, WWOX, KMT2A, TAL1, MYOD1,
PBX1, HSP90B1, ANXA1, TICAM2, CCNE1, MALT1, KLF10, ANKRD11, SLC5A7, MDK, APP, SPARC, IRF4, WFDC2, GRPR, ANGPT2, NRP1, GDF15, CD276, ADA, CBL, TET2, HK1, VIP, BUB1B,
ZBTB16, PEBP1, MGAT5, TLR9, VWF, CDKN1C, IGHV5-51, PAK1, S100A9, GOT1, PIDD1, GCG, SKP1, NT5E, RUNX1T1, TGFBR1, NAT2, ELAVL1, LGALS7, UGT1A6, MUTYH, LYVE1, FOXA1, H4C13, H4C16,
FLT4, PRDX5, SERPINB1, EPHX1, TTR, CEACAM6, ZEB2, H4C14, H4C3, H4C2, H4C1, H4C6, H4C5, H4C4, H4C12, H4C11, H4C9, H4C8, H4C15, FOXO1, RIGI, CALD1, FGF4, SERPINE1, LEF1,
HMGB1, HPR, MCM2, GSTM2, CLDN1, SERPINC1, CD99, IFNB1, BCL10, SRY, AXL, SRSF1, CTTN, CXCL10, TCL1A, MVP, CLDN4, DCT, NME2, MRE11, NFE2L2, SELE, ROS1, MTA1, SULT1A1,
SMARCA2, RPS6, GSR, CADM1, EPOR, CCN1, STAT5A, SPHK1, XPA, PALB2, WNT3A, HLA-G, NUCLEOLIN, MYOG, PTTG1, WEE1, HBEGF, ITGA5, MBTPS1, GNAS, VCAM1, HDAC3, TK1, YY1, TFE3,
S100P, HDAC2, RECK, CASP2, NUP98, IRS1, MAP2, HP, GLI2, CD69, BIRC7, FUS, CTNND1, MTDH, E2F4, PTPN3, IL24, CFLAR, IRF1, HMOX1, CYP2A6, MSH3, ITGB1, MAEA, LAP3,
CCN2, CHKA, MIR146A, FGF7, AICDA, HK2, ATR, CTSL, ELANE, BMP2, CDC25B, LTF, CD58, HPD, CTRL, TNFRSF11B, CD52, FOSL1, ERCC4, HDAC6, NAT1, SLC29A1, NOTCH2, FGFR4, C1QBP,
TOP3A, MEIS1, CRKL, GKN2, FH, HSD17B1P1, LDHA, ATP2C1, MIR222, BAG1, LGALS4, NDRG1, NUMBL, SLC35A2, BGLAP, TRAC, TAT, E2F3, SMARCA4, MAP4, GGT2P, HIC1, PCSK9, ITGA4, FANCD2,
JAG1, RAD50, MMP13, UGT1A7, HSF1, CD163, SMAD7, FYN, ERCC5, ENO1, TERF1, MMP10, LGR5, PTN, BARD1, XPO1, NOTCH2NLA, PGF, SDHC, BNIP3, UGT1A9, MIR31, RNASEL, ADAM17, ANG,
RPSA, ITGB3, CDH13, CXCR2, CCK, JAK3, BMP4, TLR3, CXCL1, FOLR1, UMPS, TAC1, VCL, CEACAM1, PHB1, JUND, WNT1, FSCN3, KDM1A, NTN1, ALDH2, CCR5, SFRP2, LATS1, IL7,
DAP, MB, MCRIP2, NBPF10, VIM, PTER, WRN, IGFBP1, DKK3, MSN, WIF1, DROSHA, PPARA, ABCC2, AKT3, CYP19A1, CHFR, MICA, LMO2, CRH, CTCF, XBP1, MIR210, FSCN2, HMGA1,
TAS1R3, CDC20, EPHB4, S100A6, STMN1, ENPP2, PRRC2A, STAT5B, SOCS3, TRAF3, CREBBP, GATA3, IKZF1, DACH1, KAT2B, CDH5, RUNX2, PPY, AVP, AKR1C3, GPER1, UGT1A10, AXIN2, ALOX5, PRAME,
SSTR5, E2F1, ITGAL, NPS, MGAM, PGK1, SS18, NME1-NME2, CHL1, CD74, UGT1A4, KISS1, CENPV, RALA, MTAP, FGF19, COMT, TNFRSF10A, RAD52, TIAM1, UGT1A8, MTR, G6PD, TAGLN, CCL21,
ATF3, MAPK1, TP73, KLF6, LIG4, PRLR, PRKAR1A, RHOB, PLEK, THBD, CCL3, MIR10B, FOXO4, CSH2, UGT1A5, PGRMC1, IGF2R, IL15, CSK, CCKBR, BTK, PKN1, IKZF3, SELENOS, MPL,
CD247, CXCR3, ETV1, ARHGEF1, MAPK9, TP63, YAP1, CDK7, IFNA17, TFF3, PTGS1, BUB1, ARID1A, NCOA2, MDM4, GATA2, ANGPT1, MLLT1, ASCL1, MFGE8, ATF4, EBAG9, LAMP1, POR, ERVW-1,
CXCL9, SOX9, ERAS, MGP, XRCC2, SNAI1, IFNA21, BRD4, RNASE1, HPRT1, ACE, KNG1, PMS1, CSH1, FIP1L1, MIR203A, MAF, INHA, MYD88, EFNA1, MIF, ID2, CD59, REEP5, CDC6,
RRM2, SSTR1, RASA1, GPI, SSX1, TNFSF9, SIRT2, HSD3B1, ABCC4, MAP1LC3B, ADCY2, GRB7, MX1, SALL4, MAGEA4, HSD17B1, TGFB3, PLCG1, RDX, GP6, CLDN3, FURIN, S100A2, NR1I2, TLR7,
ENG, ATG7, MAP2K1, TFF2, ANPEP, FXYD5, CCNA1, TFPI2, BCL3, HSPD1, GMNN, TPX2, CRK, FOXP1, HPGD, NCOR1, UGT1A3, SOX4, EPHB2, SPINK1, CD79B, JPT1, DCC, CDAN1, H2AC18,
H2AC19, ITGA6, CD55, LEPR, H2AC20, TGM2, COPS5, GSTM3, L1CAM, RAG2, SDC2, ALDH1A1, NOTCH4, ETS2, ALCAM, RCC1, IKBKB, SUZ12, PRDX1, BRMS1, MPIG6B, PPP1R12A, CARS1, CUL1, SRD5A2,
BRMS1L, CDK9, FLCN, PAX7, ING1, TJP1, NCOA1, HPN, CCL5, HOXB13, RELB, CD81, DLL4, GHRL, PLAT, C19orf48P, VCAN, GNA11, ANK1, EP300, IL1RN, AGR2, POU5F1, AMD1, PTGES,
RICTOR, PLK2, TPBG, ST14, PPM1D, CCNA2, LCN2, ARSH, DEK, TUBA1A, TNFSF13B, UBE2H, XRCC4, VIL1, CSF3R, EDNRB, HLA-E, IGFBP5, FGD1, S100A8, ITGAV, TFAP2A, BRAF, TIPARP, KLK6,
PKLR, IL6R, SQSTM1, CNTN5, GSN, IL11, DES, PNMA2, AK6, RBPJ, FPGS, SIRT3, TXNRD1, GNAQ, CEACAM5, ID4, ABO, NME1, MAPT, MAP2K4, SLC16A3, KLK7, ADH1B, SNAI2, CDKN2C,
PI3, HEATR6, MIR100, PTS, BBC3, LPO, ENDOG, EREG, CSF1, TNFSF11, PROX1, MYBL2, MIA, ANO1, CD63, TYRP1, PNP, CNN1, CLEC2A, RXRA, FANCA, CCR4, PCCA, CXCL14, NOCT,
CYP2C9, OAT, CIP2A, NBL1, EDNRA, SLC7A5, CP, HSPA8, AKR1B1, FOLR2, UPRT, CA2, SHMT1, PLAG1, DLK1, CASP6, LTA, RBL2, JUP, AKR1B10, SATB1, MAGEC1, CYLD, ID3, PIN1,
FST, PLA2G1B, CD46, CTSC, KLK10, HDAC4, MIR223, NPY, KLK1, HSPA9, CISH, TH, ITGB4, NAPSA, DLL1, IL32, DCN, CYP17A1, CD1D, SHC4, RPTOR, PTPN1, NUMB, MSMB, FOXO3,
PYGM, SLC16A4, MUC16, ADAM10, CA7, XAF1, ROCK1, SULT2A1, CXCL13, SELP, CXCR1, KAT5, CA12, CDH3, CFH, ASNS, NCR1, TOX3, NFIC, HNRNPA2B1, PDPK1, TXNL1, FAXDC2, MIR93, CIB1,
PER2, MMP12, CASP4, VAV1, IL7R, KLF5, ZNF217, NFAT5, IFNG, PRCC, OLIG2, DVL1, SELL, SULT1E1, PER1, KIF11, GLS, NFIX, PTMS, NFIB, IL18, DAXX, ZKSCAN7, PROS1, CCNE2,
CASP10, EDN1, DLC1, STAT6, STS, CDC37, CCL20, BDNF, LALBA, GLS2, MCL1, HNRNPK, CYP11B2, LGALS3BP, DMBT1, RAC2, MAP3K20, FCGR1A, LIG3, PSMC6, CLU, UGCG, MN1, GADD45B, PRC1,
EIF2S1, EFNB2, SLC35B2, OSM, LIN28B, CEBPB, MTRR, HNRNPC, NUTM1, CD70, CILK1, TLR2, CD151, RHD, LIG1, LAMB2, FOXP2, LDHB, POT1, HDGF, MAML2, PIM2, POU5F1B, WNT2, EEF1A1,
SCGB2A2, NEDD9, CNR1, ROCK1P1, DUSP6, CDX1, PPIA, MIR214, PYGL, FBXO17, F2R, FKBP4, TARP, CDKN2D, S100B, CD37, MAP3K1, ERN1, CRABP2, UPP1, BTC, CHST14, NOG, FGF3, TSHR,
SCARB1, SRF, PTPN13, DDX53, BAALC, BCAR1, MRPS7, ALOX12, H2BC7, H2BC4, CTAG2, IQGAP1, PYGB, CYP27B1, EPAS1, CD8B, TOP2B, CASR, RBP1, NFKB1, ROBO1, NR3C2, CSTA, UHRF1, FLNA,
SERPINB2, PF4, RIPK1, DIRAS3, HGFAC, CNTN2, GABARAP, SH2D1A, CSN2, DCD, IGFBP6, TNFRSF8, DDX19B, THRA, TNFRSF1B, TMEM11, HEY1, HOXA10, UNG, H2BC18, HMGCR, TFPI, MIR183, SARS1, BMP7,
KMT2B, AKAP13, RACK1, CD177, TSG101, CCL19, FES, H2BC1, SFRP5, ATIC, GATA4, H2BC26, SEPTIN9, IRF6, PLK4, FEN1, SDHA, VEGFB, B3GAT2, CYP24A1, RAD51C, ARHGDIB, CENPF, APEX1, ITGA3,
BTG2, H2BC5, H2BC9, KLRC1, F10, HNRNPDL, GLUL, NUP214, CDT1, NDRG2, HDAC8, GHR, BAD, S100A11, TYK2, GART, SIRT6, AIP, KLRD1, CDH17, IL13, PPP2CA, FZD1, IGFBP7, DNM2,
CD226, CRABP1, DAB2, CTCFL, NRG1, PTK6, SFRP4, DKKL1, NR0B1, PPP1CA, MACROH2A1, KRT15, CD36, TRPC6, SLCO1B3, SAMM50, BIK, SERPINA1, GATA6, TPM1, DHDH, PPBP, ISL1, CIITA, NEK2,
SSTR3, ELL, ADAM9, NAA10, PGLS, CCNH, BMP6, HBE1, MIR19A, YES1, OCLN, NR4A1, CLPTM1L, TPMT, SUV39H1, GAS6, PIWIL1, ITGAE, TRAF6, CCR2, CYP2C19, NR5A1, TNFRSF18, UBE2C, LARS1,
PHYH, AGER, CXADR, EXO1, ARHGDIA, CD1C, SAT1, JAG2, CLEC10A, HMMR, ABCB5, MARK2, IRF3, ULBP2, KLK4, CHMP2A, KRT13, AKR1C1, HSD17B6, CYGB, CDH11, PRIMA1, UBE2S, CCNG1, DPP4,
ELAC2, NOS3, PIGA, GPX2, ADM, PPARD, CXCR5, MTSS1, NBN, DGCR8, NOTCH3, HOXB7, RTN4R, MACC1, SOX11, PSG9, SPINT1, MIRLET7B, GH1, SCARB2, CSPG4, MNT, GAB2, CCNB2, FZD7,
CCR6, RFXANK, TLX3, COL1A1, MIR22, SERPINB6, PRKD1, TIE1, ELAVL3, LAPTM4B, HAS1, GPR162, BAK1, NTRK1, FANCC, SPDEF, LRIG1, SEMA3B, H2AC8, H2AC4, MIRLET7C, RAG1, HOXA5, SLC5A8, PLAUR,
CXCL5, FANCL, RRM2B, S100A7, NUMA1, CA4, CD274, SLC17A5, MST1, PRDM1, ZNF77, SNCG, IRS2, NME4, ESRRA, SEPTIN4, PLA2G2A, CREM, TBX3, THRB, CCN3, SULF1, P4HB, ELP1, SULT2B1,
SLC6A7, CTSK, CARTPT, IGHV1-2, RNH1, STAT2, TBP, RECQL4, EPHA3, TRPV1, AZGP1, TPD52, SETD1A, SLC10A1, S100A10, VEGFD, RCVRN, ANGPTL4, MCM5, NME3, DDX21, TNK2, OPRM1, CCL13, TRADD,
NEUROG1, ING4, MXI1, PAK4, MIR25, CHRNA4, ST6GAL1, PDYN, USP7, SIAH1, IFT122, SCRT1, CDC7, PRSS1, PSMA7, LGI1, MACROH2A2, TEK, SPAG9, GDNF, MMUT, TACC3, RAD17, KRT17, CDC73,
UPK2, KRT4, PELP1, CD47, HAS2, GGH, BRIP1, FUT2, ALDH3A1, EIF5A, HSD17B2, HSPB1, SERPINF2, RHEB, CD2, SOCS2, MME, CIMIP1, WAPL, H2AJ, DDR1, SPAM1, CBS, PIK3R1, H2AC17,
NUPR1, GNA15, F7, RAP1A, IARS1, CRTC1, EBF1, GNRHR, ELF3, BCL11B, MDC1, ATF6, H2AZ2, CCR1, HNF1B, H2AB2, PTPN6, H2AC11, H2AB1, CBFA2T3, CDCP1, MCM8, H2AC12, TNFSF8, GPR176,
TRIM37, SCGB1A1, TMEFF2, HCK, SIRT7, CCL22, H2AC14, H2AC7, SDHAF2, MIR96, TNFRSF6B, ISG15, SOX17, UPK3A, WDFY2, BAGE2, PGM1, APOA1, IBSP, FRZB, SLC22A1, PRDM2, BUB3, LDLR, PINX1,
MICB

Gene list: disease of cellular proliferation
A disease that is characterized by abnormally rapid cell division. (Human Disease Ontology, DOID_14566)
